Structure: MSpppp
Species: Caenorhabditis elegans
Database: Alliance of Genome Resources curated wild-type expression
Description: embryonic cell
Identifier: WBbt:0006409
Parent terms: is a embryonic cell

Genes expressed here (4):
- med-1 (GATA-type domain-containing protein): (Nematoda Life Stage, in situ reporter) PMID:11463373
- elt-6 (Transcription factor elt-6): (Nematoda Life Stage, in situ reporter) PMID:11532911
- egl-18 (Putative transcription factor egl-18): (Nematoda Life Stage, in situ reporter) PMID:11532911
- hlh-2 (Helix-loop-helix protein hlh-2): (Nematoda Life Stage, immunohistochemistry) PMID:9187144
